Transcription factor: CIC (capicua transcriptional repressor)
Species: Homo sapiens
Database: ChEA3, Enrichr query co-occurrence library
Content: the 300 genes that most often appear with the factor in gene lists submitted for enrichment analysis

Co-occurring genes (299):
NCOR2 PLEC NCOA3 PXDN ARID1A PRRC2A KMT2B HHAT TNRC18 FASN KDM6B BCL9L BHLHE40 JUNB MRTFA MYH9 JUND SRRM2 NOTCH1 C1D SRCAP JUN CTDSP2 AHNAK RNASE12
AHDC1 SPEN NFIC DDIT4 MEF2D PKN1 ETF1 ITM2C LMNA ATXN2L TRAF3 EGR1 MIDN PRR12 ACTB ZMIZ1 PRRC2B RARA TTYH3 HOOK2 ATN1 PGAP3 ZFP36L1 NFIX GSE1
POLR2A FOS SCAF1 PIP5K1C RERE ZBTB7A FLNA PLXNB2 TLE3 BRD4 CDKN1A DOT1L DNPEP PDPK1 FSCN1 ZMIZ2 ULK1 AGRN ZYX MNT CREBBP GIT1 MKNK2 DPYSL2 IRF2BP2
MYO18A DDR2 SREBF1 KHSRP MINK1 MYO9B SMARCA4 TRIM28 SQSTM1 ALDOA UBR4 IRS2 WNK1 HSPB1 LRIG1 ZMYND8 LDB2 FOSL2 BAZ2A VIM POLR1G NUMA1 PKM HOOK1 CHD3
IRF2BPL PPP1R9B DYNC1H1 TNK2 MLF2 FBRS ANKRD11 LTBP4 BRD2 ZC3H4 AURKB CNOT12 TXNIP ARID1B PRKCSH ACTN4 ARHGEF2 KMT2A GNAS MAPK8IP3 DUSP12 SBF1 RNF44 PKD1 FLNB
EP300 FOXO3 CELSR1 TCF7L1 EEF2 ARHGDIA TRIO ZFP36L2 MYC LASP1 TRIM8 ZFP36 ZFHX3 RHOB HSP90AA1 ID3 FGFR1 HUWE1 CHD4 MARK2 FURIN DGKZ FOXK1 EPN1 MAP7D1
KLF13 DAB2IP HSPG2 GRN MRPS12 HCFC1 NAV2 TNS1 STK11 EIF4G1 PCNX3 SBNO2 GIGYF1 HMGA1 PIEZO1 HDAC5 SCRIB SETD1B IER2 MACF1 JUP NDRG1 IQSEC1 BAHCC1 ARID5B
GNAI2 ACTG1 SPTBN1 TLN1 HNRNPU LARP1 CUX1 PTPRS BTG2 SIPA1L3 KLF6 ABR KDM4B TSC22D4 DLGAP4 RTN4 HSP90AB1 WIZ KMT2D HDAC7 CHD6 MBD6 ADGRL1 BCL3 PTPRF
MARCKSL1 RALGDS MEGF8 KMT2C CCND1 MYCBP2 ATP1A1 DDOST UBC REXO1 LENG8 TNS3 FAT1 HSPA8 DUSP6 BCL6 NFKBIA MTCH1 GAPDH SVIL NR4A1 DST TRRAP SGK1 COL1A1
NIBAN2 NCOR1 CMIP SETD1A PABPC1 INF2 WASF2 PLXNA1 PHLDB1 GNPDA1 LAMA5 CTSD RFX1 SMAD3 TSC2 DENND4B NAV1 SLC9A1 ARHGEF1 MARCKS NFE2L1 JARID2 GNB2 CKB FOXP4
NFIA CACNA1A PLEKHG2 BCOR CHD7 MLLT6 KLF9 SEC16A ABL1 CIRBP BAG6 MAP1B GADD45B ACTN1 TUBB2A MED13L AP3D1 PTPN23 INTS1 CHERP DNMT3A SOX4 BCAR1 ID2 SREBF2
AKT1 PLPPR3 DBN1 SMAD7 EP400 SPTAN1 FBRSL1 HNRNPUL1 EPHA2 BCR MYO1E FEM1C HNRNPL ID1 AP2A1 RUNX1 PML CDC42BPB IGF1R CTNNB1 CSNK1G2 CLTC PTP4A3 GSN
